Organism: Homo sapiens
Source: SMPDB, Enrichment Map gene sets

Genes (13):
ARG1, ASL, ASS1, CPS1, GLS2, GLUD1, GOT2, GPT, OTC, SLC1A4, SLC1A5, SLC25A12, SLC25A15

Pathway: Carbamoyl Phosphate Synthetase Deficiency
Identifier: SMP0000002
